Gene set: MDA-MB-453
Species: Homo sapiens
Database: Harmonizome dataset COSMIC Cell Line Gene CNV Profiles
Set type: cell line
Association: gene-cell line associations by copy number variation of gene across cell lines
Measurement: copy number variation by microarray

High copy number (57):
- LUZP2 (leucine zipper protein 2)
- PYGO1 (pygopus family PHD finger 1)
- NEDD4 (NEDD4 E3 ubiquitin protein ligase)
- XRN2 (5'-3' exoribonuclease 2)
- USH1G (USH1 protein network component sans)
- CDR2L (cerebellar degeneration related protein 2 like)
- ATP5PD (ATP synthase peripheral stalk subunit d)
- KPNA2 (karyopherin subunit alpha 2)
- FADS6 (fatty acid desaturase 6)
- ABCA6 (ATP binding cassette subfamily A member 6)
- KCTD2 (potassium channel tetramerization domain containing 2)
- COX11 (cytochrome c oxidase copper chaperone COX11)
- SLC16A5 (solute carrier family 16 member 5)
- HID1 (HID1 domain containing)
- OTOP2 (otopetrin 2)
- OTOP3 (otopetrin 3)
- MRPL58 (mitochondrial ribosomal protein L58)
- ABCA9 (ATP binding cassette subfamily A member 9)
- NT5C (5', 3'-nucleotidase, cytosolic)
- CACNG1 (calcium voltage-gated channel auxiliary subunit gamma 1)
- CACNG5 (calcium voltage-gated channel auxiliary subunit gamma 5)
- ABCA8 (ATP binding cassette subfamily A member 8)
- C17orf58 (chromosome 17 open reading frame 58)
- SLC25A19 (solute carrier family 25 member 19)
- SNORA38B (small nucleolar RNA, H/ACA box 38B)
- CACNG4 (calcium voltage-gated channel auxiliary subunit gamma 4)
- STXBP4 (syntaxin binding protein 4)
- SUMO2 (small ubiquitin like modifier 2)
- ARMC7 (armadillo repeat containing 7)
- MRPS7 (mitochondrial ribosomal protein S7)
- NUP85 (nucleoporin 85)
- PITPNC1 (phosphatidylinositol transfer protein cytoplasmic 1)
- NOL11 (nucleolar protein 11)
- BPTF (bromodomain PHD finger transcription factor)
- GGA3 (golgi associated, gamma adaptin ear containing, ARF binding protein 3)
- PSMD12 (proteasome 26S subunit, non-ATPase 12)
- LOC100287042
- JPT1 (Jupiter microtubule associated homolog 1)
- MIF4GD (MIF4G domain containing)
- HELZ (helicase with zinc finger)
- PRKCA (protein kinase C alpha)
- MIR634 (microRNA 634)
- CEP112 (centrosomal protein 112)
- BRIP1 (BRCA1 interacting DNA helicase 1)
- PRTG (protogenin)
- TUSC1 (tumor suppressor candidate 1)
- MIR635 (microRNA 635)
- LOC440461
- ARSG (arylsulfatase G)
- LINC00674 (long independently transcribed non-coding RNA 674)
- SLC16A6 (solute carrier family 16 member 6)
- TOM1L1 (target of myb1 like 1 membrane trafficking protein)
- WIPI1 (WD repeat domain, phosphoinositide interacting 1)
- PRKAR1A (protein kinase cAMP-dependent type I regulatory subunit alpha)
- FAM20A (FAM20A golgi associated secretory pathway pseudokinase)
- AMZ2 (archaelysin family metallopeptidase 2)
- AXIN2 (axin 2)

Low copy number (5):
RBMXL3, LRCH2, SNORA35, OR52N5, OR52N1
